# female gamete generation (GO:0007292)

Organism: Caenorhabditis elegans
Source: WormEnrichr library GO Biological Process AutoRIF
Set type: genes linked to the term through PubMed papers that mention both

Genes (33):
- acr-8 (AcetylCholine Receptor)
- aqp-2 (Aquaporin-9)
- ced-3 (Cell death protein 3 subunit p17)
- ced-4 (Cell death protein 4)
- ced-9 (Apoptosis regulator ced-9)
- cep-1 (Transcription factor cep-1)
- chs-1 (Chitin synthase chs-1)
- cls-2 (Protein CLASP-2;TOG domain-containing protein)
- cpg-1 (Chondroitin proteoglycan 1)
- cpg-2 (Chondroitin proteoglycan-2)
- egl-1 (Programmed cell death activator egl-1)
- F15E6.3 (Glycine-rich cell wall structural protein)
- fzy-1 (WD repeat-containing protein fzy-1)
- gas-1 (putative NADH dehydrogenase)
- gld-1 (Female germline-specific tumor suppressor gld-1)
- gna-1 (Glucosamine 6-phosphate N-acetyltransferase)
- gpr-1 (G-protein regulator 1)
- him-3 (HORMA domain-containing protein)
- hus-1 (Checkpoint protein)
- lev-1 (Acetylcholine receptor subunit beta-type lev-1)
- lev-8 (AcetylCholine Receptor)
- mei-1 (Meiotic spindle formation protein mei-1)
- mev-1 (Succinate dehydrogenase cytochrome b560 subunit, mitochondrial)
- pat-2 (Integrin alpha pat-2)
- pat-3 (Integrin beta pat-3)
- puf-8 (PUM-HD domain-containing protein)
- skn-1 (BZIP domain-containing protein;Protein skinhead-1)
- unc-119 (Protein unc-119)
- unc-29 (Acetylcholine receptor subunit beta-type unc-29)
- unc-38 (Acetylcholine receptor subunit alpha-type unc-38)
- unc-54 (Myosin-4)
- unc-63 (Acetylcholine receptor subunit alpha-type unc-63)
- vha-8 (V-type proton ATPase subunit E)
